Organism: Homo sapiens
Source: Enrichr library BioPlex 2017
Set type: proteins that physically interact with the named protein or belong to its complex
Resource: http://bioplex.hms.harvard.edu/

Genes (12):
- BMP4 (bone morphogenetic protein 4)
- MRPL37 (mitochondrial ribosomal protein L37)
- MTMR14 (myotubularin related protein 14)
- PCGF2 (polycomb group ring finger 2)
- PLEKHG5 (pleckstrin homology and RhoGEF domain containing G5)
- SAMD4A (sterile alpha motif domain containing 4A)
- SAMD4B (sterile alpha motif domain containing 4B)
- SDHA (succinate dehydrogenase complex flavoprotein subunit A)
- SNUPN (snurportin 1)
- SPRED2 (sprouty related EVH1 domain containing 2)
- TRMT1 (tRNA methyltransferase 1)
- WDR44 (WD repeat domain 44)

Gene set: PDP1
